autophagosome membrane docking
Homo sapiens, Harmonizome dataset GO Biological Process Annotations 2023

Link: http://amigo.geneontology.org/amigo/term/GO_0016240
Set type: biological process
Association: gene-biological process associations from curated gene annotations
Measurement: association by literature curation

Genes (7):
SNAP29, STX17, VMP1, ATG14, ATP2A2, VAMP8, CALM1
